GO term: fertilization
Species: Sus scrofa
Database: Gene Ontology annotations
Description: The union of gametes of opposite sexes during the process of sexual reproduction to form a zygote. It involves the fusion of the gametic nuclei (karyogamy) and cytoplasm (plasmogamy).
Identifier: GO:0009566
Synonyms: syngamy
Parent terms: is a reproductive process; part of sexual reproduction
Child terms with annotated genes: single fertilization (69)
Aspect: biological process
Evidence codes: IBA biological aspect of ancestor; IEA electronic annotation

Genes annotated directly (1):
- LOC100153093 (RIMS-binding protein 3A): involved in, IBA; IEA

Genes annotated directly: involved in, IEA (10):
OVCH2, NELL2, PCSK4, TDRD9, ACRBP, ACTL9, LYZL4, MEIOB, LYZL6, TDRKH

Genes annotated directly: involved in, IBA (4):
A0A5G2QNR9, CATSPER2, FAM170A, FAM170B

Further genes annotated to more specific terms (67):
- F1SUY7
- SPMI (seminal plasma sperm motility inhibitor/spermadhesin AQN-3-like protein)
- SLC22A16 (solute carrier family 22 member 16)
- ZPBP2 (zona pellucida binding protein 2)
- SPPL2C (signal peptide peptidase like 2C)
- TRPC7 (transient receptor potential cation channel subfamily C member 7)
- SPACA6
- C16orf92
- ITPR1 (inositol 1,4,5-trisphosphate receptor type 1)
- RAB3A (RAB3A, member RAS oncogene family)
- P26322
- FETUB (fetuin B)
- ADAM3A
- SPA17 (sperm autoantigenic protein 17)
- F1SP87
- LOC100049687
- DCST1 (DC-STAMP domain containing 1)
- PLAT (plasminogen activator, tissue type)
- LY6K (lymphocyte antigen 6 family member K)
- RIMS1 (regulating synaptic membrane exocytosis 1)
- PLCZ
- AQN-1 (AQN-1 protein)
- ZP2 (zona pellucida glycoprotein 2)
- ZPBP (zona pellucida binding protein)
- LOC110256875
- P24020
- FER1L5 (fer-1 like family member 5)
- CECR2 (CECR2 histone acetyl-lysine reader)
- SPAM1 (sperm adhesion molecule 1)
- A0A287AE08
- PSP-I (porcine seminal protein I)
- ZP4 (zona pellucida glycoprotein 4)
- IZUMO1R (IZUMO1 receptor, JUNO)
- MYH9 (myosin heavy chain 9)
- ADAM32 (ADAM metallopeptidase domain 32)
- TNP2 (transition protein 2)
- NPR2 (natriuretic peptide receptor 2)
- ZAN (zonadhesin)
- PLCZ1 (phospholipase C zeta 1)
- SPESP1 (sperm equatorial segment protein 1)
- ALDOA (aldolase, fructose-bisphosphate A)
- TRPC3 (transient receptor potential cation channel subfamily C member 3)
- CCDC136 (coiled-coil domain containing 136)
- CD46 (CD46 molecule)
- A0A5G2QTR7
- TMEM95 (transmembrane protein 95)
- PRND (prion like protein doppel)
- FREY1 (Frey regulator of sperm-oocyte fusion 1)
- HEXB (hexosaminidase subunit beta)
- ACR (acrosin)
- IZUMO1 (izumo sperm-oocyte fusion 1)
- ASTL (astacin like metalloendopeptidase)
- SPACA3 (sperm acrosome associated 3)
- ABHD2 (abhydrolase domain containing 2, acylglycerol lipase)
- AWN (sperm associated AWN protein)
- TEX46 (testis expressed 46)
- SYT8 (synaptotagmin 8)
- TMEM81 (transmembrane protein 81)
- CD9 (CD9 molecule)
- ZP3 (zona pellucida glycoprotein 3)
- HYAL3 (hyaluronidase 3)
- F1RJL7
- PSP-II (porcine seminal protein II)
- WEE2 (WEE2 oocyte meiosis inhibiting kinase)
- ADAM18 (ADAM metallopeptidase domain 18)
- TRPC6 (transient receptor potential cation channel subfamily C member 6)
- SOFU1 (sperm-oocyte fusion factor 1)
